Organism: Homo sapiens
Source: ChEA3, ARCHS4 co-expression library
Content: the 300 genes whose expression follows the factor's most closely across public RNA-seq samples

Co-expressed genes (300):
MEX3A, NR2F2, UBE2Q2P8, SBK1, PBX3, PEG10, LHX1, PAX3, APC2, ZNF653, TLX3, TP53AIP1, RPL17P45, GDAP1L1, UCHL1, CHEK2P5, CACNG2, CELF5, GPC2, ZNF618, GAP43, NSG2, IRX4, TTC3, MNS1,
CAMK2N2, CALB2, ANO8, SOBP, TUBA1A, DRC5, RBM25, SEPTIN3, IRX5, DPYSL3, ELAVL3, TUBB2B, PHF21B, ST8SIA2, UNCX, NCAM1, TMEM63C, DPYSL5, RGMB, TCAF1, CRMP1, DPYSL4, NOVA1, NKAIN1, NDN,
MAP6, SEPTIN7P2, SLC17A6, MCHR1, LMX1B, KIF21B, CACNB3, CNTFR, FAM222A, ZFHX2, DISP3, PRMT8, ARMCX7P, POU3F2, ZFHX4, HMGN1P15, AFDN, PCGF2, PPFIA2, INA, MAPT, GRIN2D, ZNF608, ASIC4, GPR153,
CNIH2, SCRT1, PCBP4, DDAH2, PRRT2, FOXP2, SV2A, MDGA1, POU4F1, IGLON5, PTMS, MVK, SGIP1, LINGO1, SRP14, ATCAY, SCN3B, FAM171A2, NGB, CELF6, CELSR3, RBFOX2, ATAT1, MYT1, HLA-DPA3,
CAMSAP3, TUBB2A, IRX3, STMN3, USP9YP4, IFT43, KISS1R, NEDD8, KIF5C, MAB21L3, CACNG8, UBN1, THAP5P1, CEP170, MATCAP1, CELF3, LY6H, NACAD, TRIM67, FBLL1, PKIA, ZC3H13, ELAVL2, TTC9, THSD7A,
SHD, ADGRL1, TUBB3, MAGED4B, SUSD4, TENM1, ENO2, RPS15AP38, ZMAT2, FRMD4A, SCRT2, MRPS10P1, CARMIL3, GTPBP3, GNG4, KIAA0408, HHIPL1, GPSM1, LMTK3, SEZ6L2, GPR173, MAP1B, STMN4, SMARCC2, JPH4,
ZNF579, CCNI, PLPPR3, MARCKSL1, DRAXIN, STMN2, NSG1, DLGAP4, MED17, BASP1, GRIK1, TRIB2, JPT1, PGM5P2, DCLK2, RPL17P25, ADCY1, SMARCA4, TMEM35A, ARK2C, GNG3, POU2F2, CPT1C, KIF3C, COPS9,
NYAP1, CNTN2, CTIF, MVB12B, GPM6A, SNRPCP5, CHL1, BRINP1, NKAPL, BRSK2, B4GALNT4, KIAA1549, MBLAC1, NREP, TXNL4A, AUTS2, POU4F2, BPTF, EFS, DTX3, SERTAD4, COX6CP11, ZNF532, ARHGAP33, SSBP3,
GDI1, NEGR1, EBF3, POU3F3, HERC2P5, DIRAS1, FAM161A, DPF1, SRRM3, KCNK9, DYNLL2, HERC2P8, KCNH8, KIF21A, HCN3, PPFIBP1, GLRA2, NMNAT2, HSD11B1L, NAT14, DUTP3, KLC1, TSHZ2, TAGLN3, CELF4,
RPL17P1, COX6CP4, TMEFF2, PCDHB2, ADAMTS13, NME7, HECW1, BCRP3, KLHL1, LEMD1, UBE2R2, BAZ2B, SOX11, RPRM, TMEM178B, PLPPR5, RPL31P59, MAP2K2, TRIM46, MARK4, FUZ, SPACA3, RPL27AP8, MACROH2A2, EVI5L,
TMEFF1, FEZ1, MAB21L2, RUFY3, MAN1A2, CLIP3, GTF2IP1, ATP9A, ZNF514, ROBO3, CCDC184, PCDHB14, GNRHR2, NPDC1, VANGL2, RPL17P37, IFT27, MOSPD2, PAK3, NIPSNAP1, MEGF8, RPAIN, BEND5, CACFD1, MTCYBP24,
BEX1, CDK5R1, KLHL35, EFNB3, AP2A2, DCLK1, SOX12, ANKRD13B, ZSCAN18, PPP2R5B, RSF1, ATF4P4, IGSF3, LYG2, RAB3A, FNBP1L, CCDC177, CCDC38, SPRED3, SMPD3, RPL13AP2, TCEAL4P1, PSMC1P13, PEX11G, GNG2

Transcription factor: TFAP2B (transcription factor AP-2 beta)
